Organism: Homo sapiens
Source: Harmonizome dataset GeneRIF Biological Term Annotations
Set type: biological term
Association: gene-biological term associations from literature-supported statements describing functions of genes
Measurement: association by literature curation

Genes (9):
- ATF2 (activating transcription factor 2)
- DDX3X (DEAD-box helicase 3 X-linked)
- HMGA2 (high mobility group AT-hook 2)
- IFIH1 (interferon induced with helicase C domain 1)
- IFNB1 (interferon beta 1)
- IRF3 (interferon regulatory factor 3)
- JUN (Jun proto-oncogene, AP-1 transcription factor subunit)
- NFKB1 (nuclear factor kappa B subunit 1)
- RIGI (RNA sensor RIG-I)

Gene set: ifnb
